Organism: Homo sapiens
Source: Enrichr library Virus-Host PPI P-HIPSTer 2020
Set type: human proteins that interact, or are predicted to interact, with a virus or viral protein
Resource: http://phipster.org/

Genes (83):
AMPH ANKUB1 AP2A1 APP ARRB2 BAG1 BAG3 BAG6 BAIAP2 BAIAP2L1 BAIAP2L2 BRCA1 CDC16 CDK2 CSNK2A1 CTNNB1 CUL3 CUL4B DDI1 DUSP23 ELAVL1 EP300 ESR1 EZR FAF1
FN1 GRB2 GSK3B HERPUD2 HGS ISG15 ITGA4 KIAA1217 MDM2 MSN NEDD8 PACSIN2 RAC3 RAD23A RAD23B RBCK1 RHOA RHOB RNF19B RPS27A SFN SHARPIN SNX32 SQSTM1 SRC
STAT1 STAT3 STX3 SUMO1 SUMO2 SUMO3 TERF1 TERF2 TLN1 TMUB2 TP53 TSG101 TUBA1A TUBA1B UBC UBD UBL4A UBL4B UBQLN1 UBQLN3 UBQLN4 UBQLNL UBTD1 UBTD2 UHRF1
UHRF2 YWHAB YWHAE YWHAG YWHAH YWHAQ YWHAZ ZFAND4

Set: Macacine alphaherpesvirus 1 large tegument protein (gene: UL36)
